Disease: familial hypobetalipoproteinemia 2
Species: Mus musculus
Database: Alliance of Genome Resources disease annotations
Description: A hypobetalipoproteinemia that has material basis in homozygous or compound heterozygous mutation in the ANGPTL3 gene on chromosome 1p31.
Identifier: DOID:0111061
Synonyms: ANGPTL3-RELATED CONDITION; Fhbl2; Hypobetalipoproteinemia, familial, 2; HYPOLIPIDEMIA, FAMILIAL, COMBINED
Parent terms: is a hypobetalipoproteinemia
Evidence codes: IEA electronic annotation; TAS traceable author statement

Associated genes (2):
- Angptl3 (angiopoietin-like 3): implicated via orthology, IEA based on ANGPTL3 (Hsa)
- Apob (apolipoprotein B): implicated, TAS (Apob<tm1Mae>) PMID:8921909; TAS (Apob<tm1Mae>) PMID:10705993
